PTMAP1
Homo sapiens, miEAA, NPInter mature

microRNAs (9):
- hsa-miR-106a-3p
- hsa-miR-106b-3p
- hsa-miR-196b-3p
- hsa-miR-20b-3p
- hsa-miR-3529-5p
- hsa-miR-379-3p
- hsa-miR-519d-3p
- hsa-miR-526b-3p
- hsa-miR-93-3p
